microRNA set: positive regulation of excitatory postsynaptic potential (GO:2000463)
Species: Rattus norvegicus
Database: miEAA, GO Annotations indirect mature

microRNAs (17):
rno-miR-24-3p, rno-miR-298-5p, rno-miR-29a-3p, rno-miR-21-3p, rno-miR-139-5p, rno-miR-29b-3p, rno-miR-132-3p, rno-miR-212-3p, rno-miR-351-5p, rno-miR-29c-3p, rno-miR-26a-5p, rno-miR-497-5p, rno-miR-216a-5p, rno-miR-21-5p, rno-miR-195-5p, rno-miR-144-3p, rno-miR-26b-5p
